Organism: Homo sapiens
Source: Rat Genome Database disease ontology annotations
Evidence codes: ISO sequence orthology

Genes annotated directly (1):
- DAB2IP (DAB2 interacting protein): ISO PMID:31619063

Disease: carotid artery occlusion
Identifier: DOID:807
Synonyms: Occlusion and stenosis of carotid artery
Parent terms: is a carotid artery disease; is a occlusion precerebral artery
